Mycolicibacterium smegmatis MC2 155: curated Gene Ontology annotations (part 2 of 2)
Source: UniProt-GOA
Evidence codes: EXP inferred from experiment; IC inferred by curator; IDA direct assay; IGC genomic context; IGI genetic interaction; IMP mutant phenotype; IPI physical interaction; ISS sequence or structural similarity; TAS traceable author statement

2-oxoglutarate decarboxylase activity (molecular function, GO:0008683)
- kgd: enables, EXP PMID:21867916

3'-5' DNA helicase activity (molecular function, GO:0043138)
- lhr: enables, EXP PMID:36610794; enables, EXP PMID:23549043
- sftH (DNA 3'-5' helicase SftH): enables, IDA PMID:22641846

3'-5' DNA/RNA helicase activity (molecular function, GO:0033679)
- lhr: enables, IDA PMID:23549043; enables, IDA PMID:36610794
- helY (3'-5' RNA:RNA and RNA:DNA helicase HelY): enables, IDA PMID:26170411

3'-5' RNA helicase activity (molecular function, GO:0034458)
- helY: enables, IDA PMID:26170411

3-deoxy-7-phosphoheptulonate synthase activity (molecular function, GO:0003849)
- aroG: enables, ISS

3-ketosteroid 9-alpha-monooxygenase activity (molecular function, GO:0036200)
- kshA: enables, ISS
- kshB (3-ketosteroid-9-alpha-monooxygenase, ferredoxin reductase component): enables, ISS

3-oxoacyl-[acyl-carrier-protein] reductase (NADPH) activity (molecular function, GO:0004316)
- mabA: enables, ISS

3-oxosteroid 1-dehydrogenase activity (molecular function, GO:0047571)
- MSMEG_5835: enables, IMP PMID:16000729
- ksdD: enables, IDA PMID:16000729

4 iron, 4 sulfur cluster binding (molecular function, GO:0051539)
- acnA: enables, ISS

5'-3' RNA exonuclease activity (molecular function, GO:0004534)
- rnj: enables, IDA PMID:22014150

8-oxo-7,8-dihydroguanosine triphosphate pyrophosphatase activity (molecular function, GO:0008413)
- mutT1 (8-oxo-(d)GTP phosphatase): enables, EXP PMID:28375146

8-oxo-GDP phosphatase activity (molecular function, GO:0044716)
- mutT1: enables, EXP PMID:28375146

8-oxo-dGDP phosphatase activity (molecular function, GO:0044715)
- mutT1: enables, EXP PMID:28375146

ATP binding (molecular function, GO:0005524)
- dop: enables, IMP PMID:20025664

ATP hydrolysis activity (molecular function, GO:0016887)
- phoH2 (Protein PhoH2): enables, EXP PMID:25999286
- lhr: enables, IDA PMID:23549043; enables, IDA PMID:29165676

CDP-diacylglycerol-inositol 3-phosphatidyltransferase activity (molecular function, GO:0003881)
- pgsA: enables, ISS

DNA binding (molecular function, GO:0003677)
- kstR2: enables, IMP PMID:20167624
- lhr: enables, IDA PMID:29165676

DNA negative supercoiling activity (molecular function, GO:0034335)
- gyrA (DNA gyrase subunit A): enables, IDA PMID:8878580
- gyrB (DNA gyrase subunit B): enables, IDA PMID:8878580

DNA topoisomerase type II (double strand cut, ATP-hydrolyzing) activity (molecular function, GO:0003918)
- topoM (Topoisomerase subunit TopoM): enables, EXP PMID:16313624
- topoN (Topoisomerase subunit TopoN): enables, EXP PMID:16313624

DNA translocase activity (molecular function, GO:0015616)
- sftH: enables, IDA PMID:22641846

DNA-binding transcription activator activity (molecular function, GO:0001216)
- MSMEG_6189: enables, IMP PMID:24936051
- siwR: enables, IDA PMID:38042942

DNA-binding transcription repressor activity (molecular function, GO:0001217)
- lexA: enables, IMP PMID:12029045; enables, IMP PMID:9427395

FMN binding (molecular function, GO:0010181)
- nfnB: enables, IDA PMID:20624223

GDP-Man:Man(3)GlcNAc(2)-PP-Dol alpha-1,2-mannosyltransferase activity (molecular function, GO:0004377)
- pimA: enables, IDA PMID:19638342
- pimE: enables, IDA PMID:16803893

GMP reductase activity (molecular function, GO:0003920)
- guaB1 (GMP reductase): enables, EXP PMID:35338694

GTPase activity (molecular function, GO:0003924)
- phoH2: enables, ISS

L-alanine dehydrogenase (NAD+) activity (molecular function, GO:0000286)
- ald: enables, IDA PMID:9785446; enables, EXP PMID:12193615

L-histidine N(alpha)-methyltransferase activity (molecular function, GO:0052706)
- egtD: enables, EXP PMID:20420449; enables, EXP PMID:25404173

N-acetyltransferase activity (molecular function, GO:0008080)
- MSMEG_5458 (Acetyltransferase Pat): enables, IDA PMID:21627103

NAD binding (molecular function, GO:0051287)
- gapA (Glyceraldehyde-3-phosphate dehydrogenase): enables, ISS

NADP binding (molecular function, GO:0050661)
- mabA: enables, ISS
- nfnB: enables, IDA PMID:20624223

P-type calcium transporter activity (molecular function, GO:0005388)
- ctpE (Calcium-transporting ATPase CtpE): enables, EXP PMID:28951477

RNA endonuclease activity (molecular function, GO:0004521)
- rnj: enables, IDA PMID:22014150

Z-farnesyl diphosphate synthase activity (molecular function, GO:0033850)
- uppS: enables, IDA PMID:11004176

acetoacetyl-CoA reductase activity (molecular function, GO:0018454)
- mabA: enables, EXP PMID:29717709

aconitate hydratase activity (molecular function, GO:0003994)
- acnA: enables, ISS

acyltransferase activity (molecular function, GO:0016746)
- patA: enables, IMP PMID:12851411

adenylyl-sulfate reductase (thioredoxin) activity (molecular function, GO:0043866)
- cysH (Adenosine 5'-phosphosulfate reductase): enables, EXP PMID:12072441

aflatoxin reductase (coenzyme F420) activity (molecular function, GO:0052807)
- MSMEG_3380: enables, IDA PMID:20807200
- MSMEG_5998: enables, IDA PMID:20807200

alpha,alpha-trehalase activity (molecular function, GO:0004555)
- MSMEG_4535: enables, IDA PMID:17319935

alpha-amylase activity (molecular function, GO:0004556)
- treS: enables, IDA PMID:18505459

bacterial-type RNA polymerase core enzyme binding (molecular function, GO:0001000)
- rbpA: enables, IDA PMID:19926651

branched-chain-amino-acid:2-oxoglutarate transaminase activity (molecular function, GO:0004084)
- ilvE: enables, IDA PMID:20445230

calcium ion binding (molecular function, GO:0005509)
- treS: enables, IDA PMID:18505459

carbohydrate binding (molecular function, GO:0030246)
- thpA: enables, IDA PMID:26560079
- derK: enables, IDA PMID:26560079
- xypA: enables, IDA PMID:26560079
- eltD: enables, IDA PMID:26560079
- eltP: enables, IDA PMID:26560079
- lerK: enables, IDA PMID:26560079
- dthD: enables, IDA PMID:26560079

carbohydrate kinase activity (molecular function, GO:0019200)
- derK: enables, IDA PMID:26560079
- lerK: enables, IDA PMID:26560079

carbonate dehydratase activity (molecular function, GO:0004089)
- cynT (Carbonic anhydrase): enables, ISS

cardiolipin binding (molecular function, GO:1901612)
- mmpL3: enables, IDA PMID:31113875

cholest-4-en-3-one 26-monooxygenase activity (molecular function, GO:0036199)
- cyp125 (Steroid C26-monooxygenase): enables, ISS

chorismate mutase activity (molecular function, GO:0004106)
- MSMEG_5536: enables, IDA PMID:17965159
- MSMEG_2111: enables, IDA PMID:17965159

class I DNA-(apurinic or apyrimidinic site) endonuclease activity (molecular function, GO:0140078)
- nei2 (DNA-(apurinic or apyrimidinic site) lyase Nei2): enables, EXP PMID:39012146; enables, EXP PMID:36610794

coenzyme F420 binding (molecular function, GO:0070967)
- fgd (F420-dependent glucose-6-phosphate dehydrogenase): enables, IDA PMID:8631674

core promoter sequence-specific DNA binding (molecular function, GO:0001046)
- siwR: enables, IDA PMID:38042942

dTDP-4-dehydrorhamnose 3,5-epimerase activity (molecular function, GO:0008830)
- rmlC: enables, IGI with UniProtKB:P9WH11 PMID:16472764

dTDP-4-dehydrorhamnose reductase activity (molecular function, GO:0008831)
- rmlD: enables, ISS; enables, IGI with UniProtKB:P9WH09 PMID:12029057

dTDP-glucose 4,6-dehydratase activity (molecular function, GO:0008460)
- rmlB: enables, ISS; enables, IGI with UniProtKB:P9WN65 PMID:16472764

diacylglycerol binding (molecular function, GO:0019992)
- mmpL3: enables, IDA PMID:31113875

diglucosylglycerate octanoyltransferase activity (molecular function, GO:0016414)
- octT (Diglucosylglycerate octanoyltransferase): enables, IDA PMID:26324178

dihydrolipoyllysine-residue succinyltransferase activity (molecular function, GO:0004149)
- kgd: enables, EXP PMID:21867916

ditrans,polycis-undecaprenyl-diphosphate synthase [(2E,6E)-farnesyl-diphosphate specific] activity (molecular function, GO:0008834)
- uppS: enables, IDA PMID:11004176

dolichyl-phosphate beta-D-mannosyltransferase activity (molecular function, GO:0004582)
- ppm1: enables, EXP PMID:12427759

erythrulose reductase activity (molecular function, GO:0047880)
- dthD: enables, IDA PMID:26560079

ferrous iron binding (molecular function, GO:0008198)
- egtB: enables, IDA PMID:20420449

ferroxidase activity (molecular function, GO:0004322)
- hup (DNA-binding protein HupB): enables, IDA PMID:21698192

flavin adenine dinucleotide binding (molecular function, GO:0050660)
- ethA: enables, ISS

gamma-glutamyl hercynylcysteine sulfoxide synthase activity (molecular function, GO:0044875)
- egtB: enables, EXP PMID:20420449; enables, EXP PMID:25597398

geranylgeranyl diphosphate synthase activity (molecular function, GO:0004311)
- MSMEG_4240: enables, IDA PMID:23493556

glucosamine kinase activity (molecular function, GO:0047931)
- MSMEI_5186 (Glucosamine kinase): enables, EXP PMID:31088917

glucose-1-phosphate thymidylyltransferase activity (molecular function, GO:0008879)
- rmlA: enables, IDA PMID:9084178

glucose-6-phosphate dehydrogenase activity (molecular function, GO:0004345)
- fgd: NOT enables, IDA PMID:8631674

glutamate-cysteine ligase activity (molecular function, GO:0004357)
- egtA (Glutamate--cysteine ligase EgtA): enables, ISS

glutamine synthetase activity (molecular function, GO:0004356)
- glnA: enables, ISS

glyceraldehyde-3-phosphate dehydrogenase (NAD+) (phosphorylating) activity (molecular function, GO:0004365)
- gapA: enables, ISS

glycosyltransferase activity (molecular function, GO:0016757)
- aftA: enables, IDA PMID:18556798
- glfT1: enables, IDA PMID:18055597
- glfT2: enables, ISS

hercynylcysteine sulfoxide lyase activity (ergothioneine-forming) (molecular function, GO:1990411)
- egtE: enables, EXP PMID:38072054; enables, EXP PMID:26149121

hydrolase activity, acting on carbon-nitrogen (but not peptide) bonds, in linear amides (molecular function, GO:0016811)
- dop: enables, IMP PMID:20025664

identical protein binding (molecular function, GO:0042802)
- MSMEG_0076 (Antigen MTB48): enables, IPI with UniProtKB:A0QNK4 PMID:25684576
- nfnB: enables, IDA PMID:20624223
- MSMEG_0308 (Bacterial bifunctional deaminase-reductase C-terminal domain-containing protein): enables, IPI with UniProtKB:A0QP85 PMID:21972977

initiation-specific glycolipid 1,6-alpha-mannosyltransferase activity (molecular function, GO:0033164)
- pimB: enables, IDA PMID:19638342

inositol monophosphate 1-phosphatase activity (molecular function, GO:0008934)
- impA: enables, IMP PMID:9401044

inositol-3-phosphate synthase activity (molecular function, GO:0004512)
- ino1 (Inositol-3-phosphate synthase): enables, ISS

intramolecular oxidoreductase activity, interconverting aldoses and ketoses (molecular function, GO:0016861)
- derI1: enables, IDA PMID:26560079
- derI2: enables, IDA PMID:26560079

lipoyl-dependent peroxiredoxin activity (molecular function, GO:0160319)
- MSMEG_4891: enables, ISS

long-chain fatty acid [acyl-carrier-protein] ligase activity (molecular function, GO:0008922)
- fadD32 (Long-chain-fatty-acid--AMP ligase FadD32): enables, ISS
- mbtM (Medium/long-chain-fatty-acid--[acyl-carrier-protein] ligase MbtM): enables, EXP PMID:23935107

long-chain fatty acid-CoA ligase activity (molecular function, GO:0004467)
- fadD19 (Medium/long-chain-fatty-acid--CoA/3-oxocholest-4-en-26-oate--CoA ligase): enables, ISS

long-chain fatty acyl-CoA dehydrogenase activity (molecular function, GO:0004466)
- fadE5 (Broad-specificity linear acyl-CoA dehydrogenase FadE5): enables, EXP PMID:32601219

mRNA 3'-UTR binding (molecular function, GO:0003730)
- acnA: enables, ISS

mRNA binding (molecular function, GO:0003729)
- acnA: enables, ISS

magnesium ion binding (molecular function, GO:0000287)
- rmlA: enables, ISS
- uppS: enables, ISS

maltose alpha-D-glucosyltransferase activity (molecular function, GO:0047471)
- treS: enables, EXP PMID:18505459; enables, EXP PMID:21840994; enables, IDA PMID:15511231

manganese ion binding (molecular function, GO:0030145)
- aroG: enables, ISS

mannosyltransferase activity (molecular function, GO:0000030)
- mgtA: enables, ISS

medium-chain fatty acid-CoA ligase activity (molecular function, GO:0031956)
- fadD19: enables, ISS

medium-chain fatty acyl-CoA dehydrogenase activity (molecular function, GO:0070991)
- fadE5: enables, EXP PMID:32601219

monoacylglycerol lipase activity (molecular function, GO:0047372)
- MSMEG_0220: enables, IDA PMID:20601476

oxidoreductase activity (molecular function, GO:0016491)
- egtB: enables, IDA PMID:20420449
- nfnB: enables, IDA PMID:22069462; enables, IDA PMID:20624223

oxidoreductase activity, acting on CH-OH group of donors (molecular function, GO:0016614)
- fgd: enables, IDA PMID:8631674

oxidoreductase activity, acting on the CH-CH group of donors (molecular function, GO:0016627)
- menJ: enables, IMP PMID:26436137

oxidoreductase activity, acting on the CH-OH group of donors, NAD or NADP as acceptor (molecular function, GO:0016616)
- eltD: enables, IDA PMID:26560079

oxoglutarate dehydrogenase (succinyl-transferring) activity (molecular function, GO:0004591)
- kgd: enables, EXP PMID:21867916

peptidoglycan glycosyltransferase activity (molecular function, GO:0008955)
- ponA3 (Penicillin-binding protein A3): enables, ISS
- ponA2 (Penicillin-binding protein A2): enables, ISS
- ponA1 (Penicillin-binding protein A1): enables, ISS

phosphate ion binding (molecular function, GO:0042301)
- MSMEG_4535: enables, IDA PMID:17319935

phosphatidylethanolamine binding (molecular function, GO:0008429)
- mmpL3: enables, IDA PMID:31113875

phosphatidylethanolamine transfer activity (molecular function, GO:1904121)
- mmpL3: enables, IC PMID:31113875

phosphatidylglycerol binding (molecular function, GO:1901611)
- mmpL3: enables, IDA PMID:31113875

phosphatidylinositol alpha-mannosyltransferase activity (molecular function, GO:0043750)
- pimA: enables, EXP PMID:12068013; enables, IDA PMID:19638342
- pimE: enables, IDA PMID:16803893
- pimB: enables, IDA PMID:19638342

phosphatidylinositol binding (molecular function, GO:0035091)
- mmpL3: enables, IDA PMID:31113875

proteasome binding (molecular function, GO:0070628)
- bpa (Bacterial proteasome activator): enables, IDA PMID:25469515

protein binding (molecular function, GO:0005515)
- rpoB (DNA-directed RNA polymerase subunit beta): enables, IPI with UniProtKB:A0R561 PMID:19596241
- mmpL3: enables, IPI with UniProtKB:A0QQF4 PMID:31239378; enables, IPI with UniProtKB:A0R316 PMID:31239378
- ttfA: enables, IPI with UniProtKB:A0QP27 PMID:31239378
- MSMEG_5308: enables, IPI with UniProtKB:A0QP27 PMID:31239378
- carD (RNA polymerase-binding transcription factor CarD): enables, IPI with UniProtKB:P60281 PMID:19596241

protein histidine kinase activity (molecular function, GO:0004673)
- pdtaS: enables, ISS
- senX3 (Sensor-like histidine kinase SenX3): enables, ISS

protein homodimerization activity (molecular function, GO:0042803)
- nfnB: enables, IDA PMID:20624223
- fgd: enables, IDA PMID:8631674
- pheA (Prephenate dehydratase): enables, ISS
- siwR: enables, IDA PMID:38042942

protein methyltransferase activity (molecular function, GO:0008276)
- egtD: enables, IDA PMID:20420449

protein tag activity (molecular function, GO:0031386)
- pup: enables, IDA PMID:19028679

pyridoxal phosphate binding (molecular function, GO:0030170)
- ilvE: enables, IDA PMID:20445230

racemase and epimerase activity, acting on carbohydrates and derivatives (molecular function, GO:0016857)
- lerI: enables, IDA PMID:26560079

sequence-specific DNA binding (molecular function, GO:0043565)
- MSMEG_6503: enables, IDA PMID:20624223

serine-type D-Ala-D-Ala carboxypeptidase activity (molecular function, GO:0009002)
- ponA3: enables, ISS
- ponA2: enables, ISS
- pbpA: enables, ISS
- ponA1: enables, ISS

short-chain fatty acyl-CoA dehydrogenase activity (molecular function, GO:0016937)
- fadE5: enables, EXP PMID:32601219

single-stranded DNA binding (molecular function, GO:0003697)
- siwR: enables, IDA PMID:38042942

steroid 9-alpha-monooxygenase activity (molecular function, GO:0050292)
- kshA: enables, IMP PMID:17021205

trans-2-enoyl-CoA reductase (NADH) activity (molecular function, GO:0050343)
- inhA (Enoyl-[acyl-carrier-protein] reductase [NADH]): enables, EXP PMID:10869086

transcription cis-regulatory region binding (molecular function, GO:0000976)
- MSMEG_6503: enables, IDA PMID:20624223
- MSMEG_6189: enables, IMP PMID:24936051
- lexA: enables, IMP PMID:12029045; enables, IMP PMID:9427395

transcription elongation factor activity (molecular function, GO:0003711)
- helR (RNA polymerase recycling motor protein HelD/HelR): enables, IDA PMID:33339823

transferase activity (molecular function, GO:0016740)
- aftA: enables, IDA PMID:18556798
- glfT1: enables, IDA PMID:18055597
- glfT2: enables, ISS

trehalose transmembrane transporter activity (molecular function, GO:0015574)
- mmpL3: enables, IDA PMID:28698380; enables, IMP PMID:31239378; enables, IMP PMID:22520756

uracil DNA N-glycosylase activity (molecular function, GO:0004844)
- lhr: enables, ISS

zinc ion binding (molecular function, GO:0008270)
- cynT: enables, ISS
